# Mouse 108 Pvalb

Organism: Mus musculus
Source: Enrichr library Allen Brain Atlas 10x scRNA 2021
Set type: marker genes of a cell type
Resource: https://portal.brain-map.org/

Up-regulated or higher (28):
- Aldh5a1 (aldhehyde dehydrogenase family 5, subfamily A1)
- Ankrd34b (ankyrin repeat domain 34B)
- Cited2 (Cbp/p300-interacting transactivator, with Glu/Asp-rich carboxy-terminal domain, 2)
- Creb3l2 (cAMP responsive element binding protein 3-like 2)
- Dnajc27 (DnaJ heat shock protein family (Hsp40) member C27)
- Dusp26 (dual specificity phosphatase 26)
- GM28285
- Gm40841 (predicted gene, 40841)
- Hpf1 (histone PARylation factor 1)
- Klhl32 (kelch-like 32)
- Lancl1 (LanC (bacterial lantibiotic synthetase component C)-like 1)
- Lbh (limb-bud and heart)
- Ldhb (lactate dehydrogenase B)
- Lgi2 (leucine-rich repeat LGI family, member 2)
- Mdga2 (MAM domain containing glycosylphosphatidylinositol anchor 2)
- mt-Nd1 (NADH dehydrogenase 1, mitochondrial)
- mt-Nd2 (NADH dehydrogenase 2, mitochondrial)
- Ndufa12 (NADH:ubiquinone oxidoreductase subunit A12)
- Pard3b (par-3 family cell polarity regulator beta)
- Phlda1 (pleckstrin homology like domain, family A, member 1)
- Shroom2 (shroom family member 2)
- Sipa1l2 (signal-induced proliferation-associated 1 like 2)
- Sirt3 (sirtuin 3)
- Slc9a9 (solute carrier family 9 (sodium/hydrogen exchanger), member 9)
- Synm (synemin, intermediate filament protein)
- Tbc1d5 (TBC1 domain family, member 5)
- Tbc1d9 (TBC1 domain family, member 9)
- Tmem65 (transmembrane protein 65)

Down-regulated or lower (47):
- Sox6 (SRY (sex determining region Y)-box 6)
- Hivep3 (human immunodeficiency virus type I enhancer binding protein 3)
- Gpr158 (G protein-coupled receptor 158)
- Nrcam (neuronal cell adhesion molecule)
- Rbfox3 (RNA binding protein, fox-1 homolog (C. elegans) 3)
- Cplx2 (complexin 2)
- Trim9 (tripartite motif-containing 9)
- Shank2 (SH3 and multiple ankyrin repeat domains 2)
- Kcnd3 (potassium voltage-gated channel, Shal-related family, member 3)
- Gap43 (growth associated protein 43)
- Marcks (myristoylated alanine rich protein kinase C substrate)
- Ctxn1 (cortexin 1)
- Cnih2 (cornichon family AMPA receptor auxiliary protein 2)
- Fbxw7 (F-box and WD-40 domain protein 7)
- Ak5 (adenylate kinase 5)
- A830018L16Rik (RIKEN cDNA A830018L16 gene)
- Gpm6b (glycoprotein m6b)
- Dapk1 (death associated protein kinase 1)
- Lingo2 (leucine rich repeat and Ig domain containing 2)
- Gria3 (glutamate receptor, ionotropic, AMPA3 (alpha 3))
- Spag5 (sperm associated antigen 5)
- Camk2a (calcium/calmodulin-dependent protein kinase II alpha)
- Pcsk2 (proprotein convertase subtilisin/kexin type 2)
- Ptprd (protein tyrosine phosphatase receptor type D)
- Itm2c (integral membrane protein 2C)
- Adcy2 (adenylate cyclase 2)
- Epha5 (Eph receptor A5)
- Mpped1 (metallophosphoesterase domain containing 1)
- Cdh2 (cadherin 2)
- Cacna1c (calcium channel, voltage-dependent, L type, alpha 1C subunit)
- Gas7 (growth arrest specific 7)
- Akt3 (Akt serine/threonine kinase 3)
- Gng2 (guanine nucleotide binding protein (G protein), gamma 2)
- Tmem132b (transmembrane protein 132B)
- Nedd4l (neural precursor cell expressed, developmentally down-regulated gene 4-like)
- Sipa1l1 (signal-induced proliferation-associated 1 like 1)
- B3galt1 (UDP-Gal:betaGlcNAc beta 1,3-galactosyltransferase, polypeptide 1)
- GM26848
- Dpp10 (dipeptidylpeptidase 10)
- Caln1 (calneuron 1)
- Nmnat2 (nicotinamide nucleotide adenylyltransferase 2)
- Bcl11a (BCL11 transcription factor A)
- Ppfia2 (protein tyrosine phosphatase, receptor type, f polypeptide (PTPRF), interacting protein (liprin), alpha 2)
- Celf5 (CUGBP, Elav-like family member 5)
- Nlgn1 (neuroligin 1)
- Slc8a1 (solute carrier family 8 (sodium/calcium exchanger), member 1)
- Cdkl5 (cyclin dependent kinase like 5)
